# oxygen transport

Organism: Escherichia coli K-12
Source: Gene Ontology annotations
Aspect: biological process
Evidence codes: IEA electronic annotation

The directed movement of oxygen (O2) into, out of or within a cell, or between cells, by means of some agent such as a transporter or pore.

Genes annotated directly (1):
- hmp (nitric oxide dioxygenase): involved in, IEA

Identifier: GO:0015671
Parent terms: is a gas transport
